# regulation of nucleotide-excision repair

Organism: Sus scrofa
Source: Gene Ontology annotations
Aspect: biological process
Evidence codes: IEA electronic annotation

Any process that modulates the frequency, rate or extent of nucleotide-excision repair.

Genes annotated directly (2):
- CREBBP (CREB binding protein): involved in, IEA
- EP300 (E1A binding protein p300): involved in, IEA

Further genes annotated to more specific terms (1):
ERCC8

Identifier: GO:2000819
Synonyms: regulation of NER; regulation of pyrimidine-dimer repair, DNA damage excision
Parent terms: is a regulation of DNA repair
Regulates: regulates nucleotide-excision repair
Child terms with annotated genes: regulation of transcription-coupled nucleotide-excision repair (1)
